# ATAC complex

Organism: Xenopus tropicalis
Source: Gene Ontology annotations
Aspect: cellular component
Evidence codes: IBA biological aspect of ancestor; IEA electronic annotation

A chromatin remodeling complex that regulates transcription via acetylation primarily of nucleosomal histones H3 and possibly H4. Shares the histone acetylation (HAT) module of GCN5/PCAF-ADA2-ADA3-SGF29 (or orthologs) with the related SAGA complex (GO:0000124). Contains HAT subunits GCN5 or PCAF in a mutually exclusive manner. In addition to the HAT module contains DR1/NC2B, KAT14, MBIP, WDR5, YEATS2 and ZZZ3 or orthologs. Also regulates the activity of non-histone targets and orchestrates mitotic progression by regulating Cyclin A degradation through acetylation.

Genes annotated directly (3):
- kat2a (K(lysine) acetyltransferase 2A): part of, IBA
- kat2b (K(lysine) acetyltransferase 2B): part of, IBA
- yeats2 (YEATS domain containing 2): part of, IBA

Genes annotated directly: part of, IEA (5):
- sgf29 (SAGA complex associated factor 29)
- zzz3 (zinc finger, ZZ-type containing 3)
- dr1 (down-regulator of transcription 1)
- tada2a (transcriptional adaptor 2A)
- kat14 (lysine acetyltransferase 14)

Identifier: GO:0140672
Synonyms: Ada two A containing complex; Ada Two-A containing complex; Ada-Two-A-containing complex; ADA2A-containing complex; G-ATAC complex; KAT2A-containing ATAC complex
Parent terms: is a SAGA-type complex
